microRNA set: HES1
Species: Homo sapiens
Database: miEAA, miRTarBase mature

microRNAs (12):
hsa-miR-765 hsa-miR-92a-3p hsa-miR-9-3p hsa-miR-410-3p hsa-let-7b-5p hsa-miR-23a-3p hsa-miR-296-3p hsa-miR-199b-5p hsa-miR-381-5p hsa-miR-524-5p hsa-miR-9-5p hsa-miR-222-3p
